GO term: nuclear membrane organization
Species: Candida albicans SC5314
Database: Gene Ontology annotations
Description: A process that is carried out at the cellular level which results in the assembly, arrangement of constituent parts, or disassembly of the nuclear inner or outer membrane.
Identifier: GO:0071763
Synonyms: nuclear membrane organisation
Parent terms: is a membrane organization; part of nuclear envelope organization
Child terms with annotated genes: nuclear membrane fusion (3); nuclear membrane reassembly (5); mitotic nuclear membrane organization (2); nuclear membrane biogenesis (6)
Aspect: biological process
Evidence codes: IBA biological aspect of ancestor; IEA electronic annotation

Genes annotated directly (4):
- CAALFM_C104200CA (nucleoporin): acts upstream of or within, IEA
- CAALFM_C602930WA (uncharacterized protein): involved in, IBA
- FEN1 (fatty acid elongase): acts upstream of or within, IEA
- SMP2 (phosphatidate phosphatase): acts upstream of or within, IEA

Further genes annotated to more specific terms (15):
ACC1, C6_01020W_A, CAALFM_C200790CA, CAALFM_C405160CA, CAALFM_C702780WA, CTA1, EPT1, FAS2, KAR3, KAR5, SHP1, SKP1, SNF7, SPT23, VPS4
